mmu-miR-24-3p
Mus musculus, Enrichr library miRTarBase 2017

Set type: experimentally supported targets of a microRNA
Resource: http://mirtarbase.mbc.nctu.edu.tw/

Genes (359):
Ccnt2, ZNF799, Emc10, Tmem69, Neu3, Zmym3, Tpmt, Lipa, Birc5, Gba2, Jcad, Ttyh3, Soat1, Nfix, Tmed7, Abi2, Gprasp1, Pianp, Igf2, Mmp24, Rab43, Man1b1, Fgfr1, Ska3, Polr1e,
Ccdc85b, Klhl24, Has3, Sec23ip, Dtna, Adam19, Rictor, Col4a1, Crtc1, Mcm2, Ndrg3, Mak16, H2ax, Lbh, Psmb11, Extl2, Cds2, Camk2d, Syt1, Ctnnbip1, Cnnm3, Zhx3, Cd93, Bcl2l11, Nsrp1,
Pak5, Arhgap26, Plod2, Slc12a6, Pgrmc2, Ankrd52, Srxn1, Lrrc3, Abl1, Gap43, Ggps1, Tmem135, Kdm5b, Kcnj2, Fam76b, Zxdc, Med10, Preb, Ank3, Smim17, Hnf1a, Mylip, Neurod1, Snap47, Sfxn4,
Tyr, Cyld, Csnk1g1, Celf4, Spsb4, Tcaf1, Plxna2, Xxylt1, Nat8l, Gna14, Fkbp1b, St8sia2, Nucleolin, Mdk, Sptbn2, Rab3d, Mdh1, Selenoi, Gpt2, Ppm1k, Cbx1, Sumf2, Slc35d2, Smad3, Gprin1,
Gpr88, Nfat5, Marchf5, Igfbp5, Ttc3, Gal3st3, Slc9d1, Smad4, Crhr1, Reep1, Kcnk6, Nme7, Exoc6b, Rab3gap1, Sema4a, Pknox2, Kitl, Nucks1, Klf6, C11ORF57, Entpd6, Phf24, Trib3, Cnst, Cep95,
Actr10, Casp9, Avl9, Unc5b, Gpalpp1, Inava, Fam161b, Zfp704, Klhdc9, Pogz, Slc30a10, Sparc, Chl1, 2510039O18Rik, Atp2a2, Il6st, Frem3, Dpagt1, Zcchc24, Golm2, Fbxl20, Tasor, Slc15a4, Ubr4, Pnoc,
Plch1, Atcay, Slc25a5, Kdm4c, Ifnar1, Oxt, Tnks, Letmd1, Vav1, Ldha, Scn2a, Abcd1, Tmem278, Csnk1a1, Acvr1b, Txnl1, Tnfsf10, Lrtm2, ZNF605, Add3, Mrpl35, Kifap3, Pclo, Nf1, Rab31,
Chrna1, Fut9, Jph2, Sh3d19, Gabpb1, Retreg3, C5ORF51, Hbegf, Sez6, Nfia, Lims1, Slc18a2, Kif3b, Acsl4, Ugcg, Syp, Usp40, Sema4g, Srgap2, SLC35E2B, Trappc4, Slc72a1, ZNF3, Zfp697, Als2,
B3gnt5, Nup210, Setd7, Nell2, Nedd4l, Homez, Dcaf8, Atp1a2, Pigv, Mef2c, Lrrc39, Rnf24, Cmtm6, Bsn, Gas2l3, Klc2, Slc22a23, Snx27, Snap91, Cog3, Eno2, Armc2, Htr5a, Slc7a1, ZNF395,
Reep2, Tspyl4, Nr2c2, Agpat3, Skida1, Cep120, Rasal1, Apba1, Cnot6, Zfp664, Naa40, Rhbdl1, Syt2, Tpst1, Kansl3, Wdr13, Clmn, Lsamp, Mbd6, Hmox1, Esyt2, Sanbr, Adpgk, Lmbr1, ZNF397,
Ndfip1, Gabrb2, Stk38, Rnf138, Shisa6, Sp8, Gria3, Fam168b, Cnbd2, Dph7, Bpnt1, Gpr37l1, Hic2, Grina, Susd6, Adcyap1r1, Gnal, Adcy1, Zmat3, Nacc2, Fam131a, Myh10, Smad5, Scrt2, Lmtk2,
Itsn1, Calu, Slc4a8, Coa3, Rragc, Pign, Cbfa2t2, Cplx2, Slc25a25, Cd300a, Clcn3, Fat1, Mapk7, B4galnt2, Sp1, Sfxn5, Ly6g6d, Vhl, Astn1, Xpr1, Itprid2, Nsd1, Ogt, Myog, Xpo7,
Srsf11, Slitrk5, Ccser2, Gnb5, Rtn1, Epb41l1, Saysd1, Tmem87b, Tppp, Sacs, Fam117b, Kcnj3, Eif4g2, Negr1, Ubn1, Bahcc1, Rpl12, Plec, Dcph1, Pou5f1, Kif21b, Ece1, Pcsk1n, Pml, Sri,
Celf5, Abcg1, Srsf1, C1ORF21, Slc25a12, Ldb2, Mllt11, L1cam, Bbc3, Abr, Drd1, Lrrc58, Epn1, Ikbkg, Hprt1, Rnf170, Commd7, Trmt10a, Camkk1, Padi2, Gnaq, Flna, Trip10, Wdr59, Pde1a,
Matcap1, Os9, Pacc1, Lrch1, Kcnc3, Cep170, Rps6kl1, Pomk, Dpp6
